paracentral lobule, anterior part, right, inferior bank of gyrus
Homo sapiens, Harmonizome dataset Allen Brain Atlas Adult Human Brain Tissue Gene Expression Profiles

Set type: tissue
Association: gene-tissue associations by differential expression of gene across tissues
Measurement: gene expression by microarray

High expression (100):
PRODH2, DTL, CRCP, LINC00545, ADAR, FOXB2, ISY1, CHRNA9, HIF3A, SH2D1B, KPLCE, PEBP1, GAS2L3, H2AB1, PGAP4, FGA, SFXN5, ROPN1, EMC1, CHIT1, DYNAP, CDK1, E2F1, OLFM4, ATP5MC2,
MPHOSPH8, HES6, GLUL, CFAP46, OVOL3, CSN1S1, GABRP, LAIR2, LINC00470, ADRA1A, NFAT5, PIK3AP1, MAGEE1, VSTM1, CDK11B, WNT7A, SLC4A1, CCL16, GLT1D1, MCMDC2, FETUB, GLYATL2, KCTD15, PLAC8, PRDM16,
DGCR2, BCL2L2, FLRT1, ALDH1L1, GPR20, SORCS2, AGMAT, CLPSL2, PIP4K2B, MYL11, ING5, ETV4, AQP9, M6PR, ST3GAL1, FLJ45079, LOC441601, CGB1, ADAMTS10, LINC01140, DIO3, SEPTIN7P2, HGF, BRD3, LOC344593,
TLK1, GOLGA6L1, STAU1, TTLL10, EXOC7, POU3F1, ZBTB7C, ARHGAP35, OR1N2, PPP1R13B, SLC30A4, AARD, RNA28S5, ZNF682, ETV5, LCE3C, THEMIS, FBXO41, TSPYL3, CD99L2, MAST4, PGPEP1L, ANKDD1A, ACACA, GCGR

Low expression (411):
TASL, MFAP4, LILRB4, ZNF879, MKS1, XXYLT1, SLC25A2, CYSLTR1, NFE2, ZNF683, ATRAID, TLR6, ZAP70, PTGDR, ADPRH, FKTN, NFYC-AS1, BCL2L10, CD69, ZNF630, SASH3, MS4A4A, CFAP298, LPAR4, NFKBID,
UTP11, ZNF484, CARD11, TEKT4P2, NUDT5, CUBN, ICAM1, DMRT1, DUS4L, LOC646670, ANKRD22, SETMAR, CPB1, CLEC9A, ASCC2, FGF6, CPA4, CD74, LINC01530, OLFML3, ECD, KASH5, ALG10B, JCHAIN, KRT18P55,
CD163, MATN2, RNASE2CP, ECM2, CASP1, ZNF20, ITGB7, FOXD2, FAM194C, GPX7, KLHL6, RPE65, IGF2BP1, MMEL1, SLC6A5, KTI12, AP5M1, RASAL3, IRAK3, COL3A1, JPH2, CLEC17A, AOAH, CLK1, DPPA5,
MMP7, CENPL, ARHGEF39, IGSF6, HPSE, OSTCP2, TGIF2LY, STK32A, PYCARD, RAB28, CCDC15, LTBR, PCDHGB6, ZNF705A, LCP1, SYF2, LIN28A, WEE2-AS1, HLA-DPA1, FCGR2B, STARD7-AS1, TRIM24, CDH24, GAPDHS, SFMBT1,
LY86, FBXO43, PEX1, ENPP1, SKA3, SEL1L2, COPG2, LILRB3, RUNX1, SYK, LOC439933, TLR2, HLA-DRA, RRP1B, NUP160, SLFN11, CDIN1, ALG11, PRMT9, SCN11A, PIGU, IL18, LOC401131, PLEK, TOB2P1,
RASL11A, CLNS1A, C7, EDEM2, ZNF174, GDF6, DPF2, GLT8D1, CDIPTOSP, DNAH3, CASP5, RPS26, FGL2, IL1R1, PARVG, MYF6, ZBTB2, OR8B12, DARS2, VMO1, DEFB129, IFI16, OR13C8, LSM7, PLEKHG7,
SYTL1, FAAP24, SAXO6, ALOX5, OMD, ADGRE2, SULT2B1, ZSCAN9, SLC39A1, LCE4A, ARIH2OS, CHUK, OR8H2, SPART-AS1, UNG, HLA-DPB1, HLA-DMA, SLC50A1, GEMIN8, CLDN16, NUAK2, TMBIM4, STGC3, STPG2, FLJ13224,
OR2Y1, DHRS4L2, UGDH, THSD4, GPR15, CYP7A1, INTS6, PYGL, CGB2, SAMD11, TPRKB, ASB9, HLA-DMB, EEF1B2, SAAL1, TFPI2, CPA3, MAP1LC3C, MIPEP, TREM2, TMEM220, TMA7, ATP8B4, HK2, STAG3,
TLR1, MGAT2, PTPN6, IL23A, SPRTN, C1QA, FCRL6, PAQR5, DRAM2, HAVCR2, LETM2, ZNF677, OSTC, RNF32, NBPF22P, TIPE2, PLA2G1B, THAP7, TEX9, ITGAX, LINC02694, S100A11, ANGPT2, TIGD2, MIR17HG,
THAP7-AS1, CMTM2, RETNLB, NBR2, IFRD1, ZDHHC15, NLRP2, ATF7, OR6K2, LINC02877, NR6A1, OR5M9, LINC01002, TPT1P9, DKFZP434F142, FAM90A12, ANKRD44, CXCL8, DMBX1, HOXC5, AIF1, ASB15, ZP1, LINC02381, GALNT8,
HRCT1, GORASP1, LOC284600, CIROZ, NME4, HPGDS, NXF5, TBC1D2B, ZNF700, KLHL21, PGK2, OR14A16, ZNF345, POC5, ASPN, CHRNA5, ANKRD7, RHOD, OTULIN, LOC100130285, CATSPER3, PARPBP, CWF19L1, VASP, ZBTB3,
PIWIL4, AKR1B10, CCDC187, LOC644135, SIGLEC7, KDF1, ZC3H13, LINC00339, FTMT, ZNF589, CCNB3, PTPRC, LGALS12, SYS1, TSPY1, OTOP2, TNFAIP3, ORM2, DOLPP1, KRABD1, CDC23, SAPCD1, SLC16A13, NHEJ1, C15orf62,
PABPC4L, MTREX, AKT1S1, WDR70, PLAUR, CYSLTR2, SLC18A1, CMKLR1, FHL5, LOC341378, PATL2, ZNF451, ADAM6, ENPP3, ITIH2, LIMD1, XBP1, RBM45, C19orf48P, FBXO24, H2AC17, GALNT4, KRTAP5-4, AMBP, ZNF619,
HLA-DOA, LOXHD1, TDRD12, SPATA31E1, TRIM38, CCR5, RASGRP4, LILRB2, CFB, PIGV, H2AC7, ZCCHC9, HLA-G, CCDC13, HNRNPAB, B4GALT1, RGS18, NUDT13, ITGBL1, HLA-DQA1, C12orf75, HLA-L, ABT1, GPR34, ZNF525,
ERI1, HRC, SRPX2, LOC100287525, IL17RA, STAB1, FOXB1, HNF1A, CYP2A13, PRPF40A, PNPLA5, TEKT3, PAPPA, CXCL17, HAND2, FCGR3A, STAT5A, FAAH2, C10orf62, CT55, CMTR2, MS4A7, CSF2RB, DPH5, NOC3L,
TM2D2, HMCN1, SEC24A, ZNF140, DHX9, MS4A6A, SPRR2C, EPB42, LINC00597, CETN3, MTHFS, SLC35B3, GBA3, ZBTB40, CCDC116, ZNF224, S100PBP, C16orf86, KRTAP3-1, IL1B, LRIT2, FOXN3-AS1, AAR2, PRIM2, POT1,
PRSS30P, WDR49, AMZ2P1, DEFB121, GNRH1, NYNRIN, DHODH, CTSLP6, TMEM260, CHI3L2, TRAIP
